Organism: Homo sapiens
Source: Harmonizome dataset GeneSigDB Published Gene Signatures
Set type: PubMedID
Association: gene-PubMedID associations by PubMedID of publication reporting gene signature
Measurement: association by data aggregation

Genes (92):
- ABCB6 (ATP binding cassette subfamily B member 6 (LAN blood group))
- AHSG (alpha 2-HS glycoprotein)
- ALDH3A2 (aldehyde dehydrogenase 3 family member A2)
- ALG12 (ALG12 alpha-1,6-mannosyltransferase)
- ANXA6 (annexin A6)
- APOC3 (apolipoprotein C3)
- ATP10D (ATPase phospholipid transporting 10D (putative))
- C18ORF21
- C5 (complement C5)
- CAD (carbamoyl-phosphate synthetase 2, aspartate transcarbamylase, and dihydroorotase)
- CCDC80 (coiled-coil domain containing 80)
- CCND1 (cyclin D1)
- CD59 (CD59 molecule (CD59 blood group))
- CDIN1 (CDAN1 interacting nuclease 1)
- CLIC2 (CLIC family member 2)
- CLU (clusterin)
- COCH (cochlin)
- CSAG1 (chondrosarcoma associated gene 1)
- CSAG2 (CSAG family member 2)
- CTNNAL1 (catenin alpha like 1)
- CTSE (cathepsin E)
- CXCL2 (C-X-C motif chemokine ligand 2)
- DDIT3 (DNA damage inducible transcript 3)
- DGAT2 (diacylglycerol O-acyltransferase 2)
- DHRS3 (dehydrogenase/reductase 3)
- EEPD1 (endonuclease/exonuclease/phosphatase family domain containing 1)
- EIF2S2 (eukaryotic translation initiation factor 2 subunit beta)
- EIF4ENIF1 (eukaryotic translation initiation factor 4E nuclear import factor 1)
- ELOVL6 (ELOVL fatty acid elongase 6)
- ELP2 (elongator acetyltransferase complex subunit 2)
- F2 (coagulation factor II, thrombin)
- FTL (ferritin light chain)
- GAL (galanin and GMAP prepropeptide)
- GALNT1 (polypeptide N-acetylgalactosaminyltransferase 1)
- GAS5 (growth arrest specific 5)
- GDF15 (growth differentiation factor 15)
- GLUD1 (glutamate dehydrogenase 1)
- GNB1 (G protein subunit beta 1)
- H1-2 (H1.2 linker histone, cluster member)
- H2AC19 (H2A clustered histone 19)
- H2AC20 (H2A clustered histone 20)
- H2AC25 (H2A clustered histone 25)
- HNRNPDL (heterogeneous nuclear ribonucleoprotein D like)
- HP (haptoglobin)
- IBA57-DT (IBA57 divergent transcript)
- IGFBP3 (insulin like growth factor binding protein 3)
- INSIG1 (insulin induced gene 1)
- ISG15 (ISG15 ubiquitin like modifier)
- LMF1 (lipase maturation factor 1)
- LPCAT3 (lysophosphatidylcholine acyltransferase 3)
- LTBP1 (latent transforming growth factor beta binding protein 1)
- MAGEA1 (MAGE family member A1)
- MAGEA6 (MAGE family member A6)
- MAL2 (mal, T cell differentiation protein 2)
- MARCHF10 (membrane associated ring-CH-type finger 10)
- MFF (mitochondrial fission factor)
- MMD (monocyte to macrophage differentiation associated)
- MRPL13 (mitochondrial ribosomal protein L13)
- MYL12A (myosin light chain 12A)
- NOP10 (NOP10 ribonucleoprotein)
- NOSTRIN (nitric oxide synthase trafficking)
- OAT (ornithine aminotransferase)
- OPTN (optineurin)
- P3H2 (prolyl 3-hydroxylase 2)
- PARK7 (Parkinsonism associated deglycase)
- PCSK5 (proprotein convertase subtilisin/kexin type 5)
- PEG10 (paternally expressed 10)
- PGAM1 (phosphoglycerate mutase 1)
- PGPEP1 (pyroglutamyl-peptidase I)
- PRDX4 (peroxiredoxin 4)
- PUSL1 (pseudouridine synthase like 1)
- PYGL (glycogen phosphorylase L)
- REPS1 (RALBP1 associated Eps domain containing 1)
- RNF115 (ring finger protein 115)
- RNF144A (ring finger protein 144A)
- RWDD2B (RWD domain containing 2B)
- SERPINC1 (serpin family C member 1)
- SLC1A3 (solute carrier family 1 member 3)
- SLC30A9 (solute carrier family 30 member 9)
- SOX9 (SRY-box transcription factor 9)
- SPP1 (secreted phosphoprotein 1)
- STAU2 (staufen double-stranded RNA binding protein 2)
- STPG1 (sperm tail PG-rich repeat containing 1)
- TALDO1 (transaldolase 1)
- TCTA (T cell leukemia translocation altered)
- THBS1 (thrombospondin 1)
- TMEM63A (transmembrane protein 63A)
- TPGS2 (tubulin polyglutamylase complex subunit 2)
- TRIP6 (thyroid hormone receptor interactor 6)
- TXN (thioredoxin)
- UAP1 (UDP-N-acetylglucosamine pyrophosphorylase 1)
- ZNF202 (zinc finger protein 202)

Set: 18590516-TableS1
Study: PMID:18590516
Link: http://genesigdb.org/genesigdb/signaturedetail.jsp?signatureId=18590516-TableS1
